Organism: Mus musculus
Source: MSigDB 2026.2.Mm, GO biological process

Members (28):
Aasdh Fam3d Bdh2 Pcsk1 Klk1b1 Cndp2 Elane Klk7 Hagh Slc7a11 Mmp7 Gclc Gclm Pcsk5 Slc1a2 Mgst2 Slc1a1 Nod2 Klk5 Ggt1 Furin Nfe2l2 Eif2ak3 Gss Dmd
Cryaa Lgals4 Bloc1s6

Set: GOBP_PEPTIDE_BIOSYNTHETIC_PROCESS
peptide biosynthetic process
Exact source: GO:0043043
